Gene list: Penile cancer adult
Species: Homo sapiens
Database: Enrichr library Rare Diseases AutoRIF ARCHS4 Predictions
Set type: genes associated with a disease
Resource: https://amp.pharm.mssm.edu/geneshot/

Genes (200):
NADK, SZRD1, AP1B1, TNIP1, HLA-A, GATAD2A, SH3BP1, TCIRG1, WDR81, PSAP, RRBP1, DNASE1L1, GRAMD1A, RIPK1, PNPLA6, STK40, ARHGEF11, ARHGEF2, SMG5, STX11, TGFB1, PLEKHM2, EHD1, STAT6, GANAB,
HNRNPUL1, KLF16, HELZ2, DHX38, SLC38A10, KDM2A, TMEM63B, PBX2, ACIN1, SLC15A3, FOSL2, ICAM1, NINJ1, FHOD1, INF2, VASP, CLCN7, TMEM127, IL13RA1, PTPN1, KHNYN, PPIF, TNFRSF1B, UNC93B1, ABCC1,
SEC61A1, XAB2, FLII, NUCB1, SQOR, PARP4, TYK2, PACSIN2, MAPKAPK2, ZYX, PLXNB2, SDF4, CMTR1, EIF4G1, TICAM1, PILRA, GRN, MAP2K3, GRK2, U2AF2, CERS2, DNM2, ABCD1, CEBPB, TFE3,
STXBP2, TEP1, USF2, TOM1, TMEM259, SPSB1, EFHD2, BCL3, PPP6R1, CHMP4B, TAGLN2, HCK, GAA, UPF1, SURF4, ZDHHC5, CTDSP1, SART1, MSN, CSK, CHST11, RPS6KA4, FERMT3, PHRF1, SEPTIN9,
FURIN, CAPN1, LAMP1, CTSZ, MYH9, PIK3R5, TNFRSF1A, SEC16A, SLC6A6, ISY1-RAB43, EMILIN2, P4HB, FAM120A, ZNF865, RHOG, DCAF15, BLTP2, ZNF710, TLN1, CHPF2, MOGS, GNAI2, PCNX3, RXRA, AKT1,
RAPGEF1, ANXA11, LILRB2, CTSA, NOP9, MAP3K11, CTSD, SLC16A3, MAN2B1, EHBP1L1, NFKB2, KDM5C, AP5B1, SPHK1, ZNF592, KLF13, SPI1, WDR1, TRIM25, REXO1, ANAPC2, IKBKG, TNFAIP2, ARAP1, TRAPPC10,
MYO9B, IGF2R, TAOK2, CAPZB, PLAUR, RPS6KA1, TMBIM1, TPD52L2, DIAPH1, PLEKHO2, PIM3, CCDC71, APH1A, SMCR8, NFKB1, MCL1, UNC13D, INPPL1, TBC1D2B, ZC3H12A, GNB2, RAB5C, FMNL1, FBRS, TGOLN2,
MGAT1, GRK6, RNF19B, LRP10, SUN2, RAB35, LASP1, NBEAL2, PRKCD, SBNO2, SUPT6H, GAK, OGFR, FLNA, ERF, ELF4, GRINA, EML3, PXN, RELB, ELL, PIEZO1, PPP1R18, MINK1, ANO6
